Organism: Sus scrofa
Source: Gene Ontology annotations
Aspect: cellular component
Evidence codes: IBA biological aspect of ancestor; IEA electronic annotation

Genes annotated directly (1):
- TMED10 (transmembrane p24 trafficking protein 10): is active in, IBA

Genes annotated directly: located in, IEA (10):
- ARCN1 (archain 1)
- CIDEB (cell death inducing DFFA like effector b)
- COPA (COPI coat complex subunit alpha)
- COPB1 (COPI coat complex subunit beta 1)
- COPE (coat protein complex I subunit epsilon)
- COPG2 (COPI coat complex subunit gamma 2)
- DIPK2A (divergent protein kinase domain 2A)
- PACS1 (phosphofurin acidic cluster sorting protein 1)
- PACSIN1 (protein kinase C and casein kinase substrate in neurons 1)
- VMA22 (vacuolar ATPase assembly factor VMA22)

Further genes annotated to more specific terms (12):
- KDELR1 (KDEL endoplasmic reticulum protein retention receptor 1)
- TMED3 (transmembrane p24 trafficking protein 3)
- TMED7 (transmembrane p24 trafficking protein 7)
- COPG1 (COPI coat complex subunit gamma 1)
- KDELR2 (KDEL endoplasmic reticulum protein retention receptor 2)
- COPB2 (COPI coat complex subunit beta 2)
- COPZ2 (COPI coat complex subunit zeta 2)
- SCYL1 (SCY1 like pseudokinase 1)
- DAW1 (dynein assembly factor with WD repeats 1)
- KDELR3 (KDEL endoplasmic reticulum protein retention receptor 3)
- VMA12 (vacuolar ATPase assembly factor VMA12)
- COPZ1 (COPI coat complex subunit zeta 1)

GO term: COPI-coated vesicle
A vesicle with a coat formed of the COPI coat complex proteins. COPI-coated vesicles are found associated with Golgi membranes at steady state, are involved in Golgi to endoplasmic reticulum (retrograde) vesicle transport, and possibly also in intra-Golgi transport.
Identifier: GO:0030137
Parent terms: is a Golgi-associated vesicle; is a coated vesicle
Child terms with annotated genes: COPI-coated vesicle membrane (18)
